Organism: Homo sapiens
Source: Probes & Drugs

Targets (4):
- KEAP1 (kelch like ECH associated protein 1): biochemical pActivity 4.81
- HKDC1 (hexokinase domain containing 1): biochemical pActivity 5.26
- MCL1 (MCL1 apoptosis regulator, BCL2 family member): biochemical pActivity 5.22
- NFE2L2 (NFE2 like bZIP transcription factor 2): biochemical pActivity 4.81

Compound: PD218949
